ZCCHC17 (Homo sapiens): relations recorded in MSigDB transcription factor motif sets

ZCCHC17 has its expression controlled by CREB1; TFDP1.